Compound: DNDI1416969
Species: Homo sapiens
Database: DGIdb

Targets (12):
- FEN1 (flap structure-specific endonuclease 1): DTC
- GMNN (geminin DNA replication inhibitor): DTC
- HTT (huntingtin): DTC
- IDH1 (isocitrate dehydrogenase (NADP(+)) 1): DTC
- MITF (melanocyte inducing transcription factor): DTC
- NFE2L2 (NFE2 like bZIP transcription factor 2): DTC
- POLB (DNA polymerase beta): DTC
- POLI (DNA polymerase iota): DTC
- PSMD14 (proteasome 26S subunit, non-ATPase 14): DTC
- RAD52 (RAD52 DNA repair protein): DTC
- SMN1 (survival of motor neuron 1, telomeric): DTC
- SMN2 (survival of motor neuron 2, centromeric): DTC
